Organism: Homo sapiens
Source: Gene Ontology annotations
Aspect: biological process
Evidence codes: IBA biological aspect of ancestor; ISS sequence or structural similarity

Genes annotated directly (1):
- CHP1 (calcineurin like EF-hand protein 1): involved in, ISS; IBA

Further genes annotated to more specific terms (18):
ATG14, ATP2A2, CALM1, EZR, ICAM1, MSN, PDZD8, PEX16, PEX26, RAB7A, ROCK1, SNAP29, SNX3, STX17, VAMP8, VCAM1, VMP1, ZFYVE27

GO term: membrane docking
The initial attachment of a membrane or protein to a target membrane. Docking requires only that the proteins come close enough to interact and adhere.
Identifier: GO:0022406
Parent terms: is a cellular process
Child terms with annotated genes: membrane to membrane docking (5); protein to membrane docking (4); organelle localization by membrane tethering (9)
